GO term: transcription coactivator activity
Organism: Homo sapiens
Source: Gene Ontology annotations
Aspect: molecular function
Evidence codes: EXP inferred from experiment; IBA biological aspect of ancestor; IDA direct assay; IEA electronic annotation; IGI genetic interaction; IMP mutant phenotype; IPI physical interaction; ISS sequence or structural similarity; NAS non-traceable author statement; TAS traceable author statement
A transcription coregulator activity that activates or increases the transcription of specific gene sets via binding to a DNA-binding transcription factor at a specific genomic locus, either on its own or as part of a complex. Coactivators often act by altering chromatin structure and modifications. For example, one class of transcription coactivators modifies chromatin structure through covalent modification of histones. A second class remodels the conformation of chromatin in an ATP-dependent fashion. A third class modulates interactions of DNA-bound DNA-binding transcription factors with other transcription coregulators. A fourth class of coactivator activity is the bridging of a DNA-binding transcription factor to the general (basal) transcription machinery. The Mediator complex, which bridges sequence-specific DNA binding transcription factors and RNA polymerase, is also a transcription coactivator.
Identifier: GO:0003713
Synonyms: transcription co-activator activity
Parent terms: is a transcription coregulator activity

Genes annotated directly (239):
- WWOX: contributes to, IEA; ISS PMID:19366691
- MYOCD: enables, IDA (part of positive regulation of transcription by RNA polymerase II; causally upstream of negative regulation of amyloid-beta clearance) PMID:19098903; IDA (has input RNAcentral:URS00004F4657_9606; has input RNAcentral:URS00000D864F_9606) PMID:19578358; IDA (has input ACTG2) PMID:19797053; IDA PMID:22157009; 2 more
- TADA1: enables, IDA (part of SAGA complex) PMID:11564863; IBA
- PQBP1: enables, TAS PMID:10198427
- SSBP3: enables, IBA; IEA
- CIITA: enables, IDA (part of type II interferon-mediated signaling pathway; part of positive regulation of MHC class II biosynthetic process) PMID:19041327; TAS PMID:7749984
- ATXN7L3: enables, IDA PMID:18206972; IBA; IEA
- SMARCB1 (SWI/SNF related BAF chromatin remodeling complex subunit B1): enables, IDA (has input TP53) PMID:11950834; IMP PMID:16687403; IBA
- USP22: enables, IDA PMID:18206972
- VGLL1: enables, TAS PMID:10518497
- NUPR1: enables, IMP PMID:11940591
- KAT8: enables, IDA PMID:11742995; IEA
- TRIM25: enables, IDA (has input JUN) PMID:23077300
- DHX9: enables, IMP PMID:9323138
- CCDC62: enables, IPI with ESR1 (occurs in prostate stromal cell; has input ESR1; part of cellular response to estradiol stimulus; part of estrogen receptor signaling pathway) PMID:18563714; IPI with ESR2 (has input ESR2; part of cellular response to estradiol stimulus; part of estrogen receptor signaling pathway) PMID:19126643
- BRDT: enables, TAS PMID:10365964
- PKM: enables, IDA PMID:22056988
- PPARGC1A: enables, IDA PMID:16488887; IDA PMID:16753578; IDA PMID:19651776; IDA PMID:21376232; 3 more
- DDX17: enables, IDA PMID:17226766
- MED17: enables, IDA PMID:12037571; IDA PMID:12218053; TAS PMID:9989412
- CEBPZ: enables, IGI with NFYB PMID:11306579
- PKN1: enables, IDA PMID:12514133; IMP PMID:18066052
- MYSM1: enables, IDA PMID:17707232; IBA
- KDM5A: enables, ISS; IEA
- NIBAN2: enables, IDA PMID:17569660
- MRTFA: enables, IGI with SRF (has input RNAcentral:URS0000554A4F_9606; part of positive regulation of miRNA transcription; occurs in myoblast) PMID:23764775; ISS; IBA; IEA
- ABT1: enables, TAS PMID:10648625
- KDM1A: enables, IMP PMID:16079795; IDA PMID:20833138; ISS; IEA
- KAT2B: enables, IDA PMID:14645221; IEA
- CCAR1: enables, IGI with ESR1 PMID:18722177; IMP PMID:23887938; IDA PMID:24245781; IEA
- SMARCA4: enables, IDA (has input TP53) PMID:11950834; IDA (has input ABCA1) PMID:15774904; IMP PMID:16687403; NAS PMID:8804307; 1 more
- DOT1L: enables, IMP (has input STAT1) PMID:22002246
- CPAP: enables, IDA PMID:12198240
- NOTCH4: enables, IDA (has input HEY1) PMID:18239137
- MED12 (mediator complex subunit 12): enables, TAS PMID:10198638; NAS PMID:10235266; IDA PMID:12037571; IDA PMID:12218053; 2 more
- CITED1: enables, IDA PMID:11581164; IDA PMID:16864582; IDA PMID:21172805; IDA PMID:9707553; 1 more
- TOX3: enables, IDA PMID:21172805
- ZBED1: enables, IMP PMID:17209048; IDA PMID:27068747
- DCAF6: enables, IDA PMID:15784617; IBA
- TRIM24: enables, IDA PMID:21164480; TAS PMID:9115274; IBA; IEA
- CD274: enables, IDA PMID:32929201
- ACTN1: enables, IDA PMID:22351778
- HCFC1: enables, IMP PMID:10675337; IMP PMID:23629655; IBA
- BIRC2: enables, IMP PMID:21653699
- PHF2: enables, IDA PMID:21532585
- DYRK1B: enables, IDA PMID:11980910; IBA
- ZXDA: enables, IMP PMID:17493635; IEA
- BUD31: enables, IDA PMID:25091737
- USP16: enables, IDA PMID:17914355; IEA
- TRIM14: enables, IDA (has input JUN) PMID:23077300
- FIZ1: enables, ISS (occurs in retina)
- ARID1A: enables, IDA (has input NR3C1; has input ESR1; has input AR) PMID:12200431; NAS PMID:8804307
- TRIM52: enables, IDA PMID:23077300
- SRCAP: enables, IDA (part of positive regulation of transcription by RNA polymerase II; part of cAMP/PKA signal transduction; occurs in nucleus; has input CREBBP; directly positively regulates transcription coactivator activity) PMID:11522779; IDA PMID:14500758
- NPAT: enables, IDA PMID:14585971; IMP PMID:15988025; IMP PMID:17163457; IDA PMID:17974976
- CNOT9: enables, IDA PMID:18180299
- CNOT6: enables, IDA PMID:18180299
- UTF1: enables, IDA PMID:9748258; TAS PMID:9748258
- KDM4C: enables, IGI with AR (has input AR; part of androgen receptor signaling pathway) PMID:17277772
- PARK7: enables, IGI with SFPQ, NONO PMID:15790595; TAS PMID:16731528
- TAF5L: enables, IDA (part of SAGA complex) PMID:11564863; IBA
- MED23: enables, TAS PMID:9989412
- JMY: enables, ISS; IBA
- KAT6A: enables, IDA PMID:11742995; IDA (has input RUNX2) PMID:11965546; TAS PMID:18794358; IEA
- CTNNB1 (catenin beta 1): enables, IDA PMID:11751639; IDA PMID:12651860; IMP PMID:12949260; IMP (has input FOXO4) PMID:15905404; 6 more
- SERTAD2: enables, IBA; IEA
- CAMTA2: enables, IDA PMID:16678093
- HIPK2: contributes to, ISS; IBA; IEA
- MID2 (midline 2): enables, IDA (has input JUN) PMID:23077300
- BRCA1 (BRCA1 DNA repair associated): enables, IDA (has input DNMT1; causally upstream of negative regulation of gene expression via chromosomal CpG island methylation) PMID:20820192; IMP PMID:9662397; IEA
- CALCOCO1: enables, IMP PMID:16344550; IMP PMID:24245781; ISS; IBA; 1 more
- NCOA2: enables, IDA PMID:17363140; IDA (has input NR5A2) PMID:22504882; IDA (has input NR5A2) PMID:26553876; NAS PMID:9430642; 3 more
- SFR1: enables, IDA PMID:23874500; IEA; IBA
- NFKBIB: enables, TAS PMID:7776974
- KMT2E: enables, IDA PMID:23629655
- TADA3: enables, IDA (part of SAGA complex) PMID:11564863; IDA PMID:20413580; IBA; IEA
- SMARCD2: enables, NAS PMID:8804307
- MAML3: enables, IDA PMID:12370315; IEA; IBA
- MED30: enables, NAS PMID:10235266; IDA PMID:12218053
- PRMT2: enables, IDA PMID:12039952
- WBP2: enables, IDA PMID:21642474; IMP PMID:23233354; IEA; IBA
- MED21: enables, IDA PMID:12037571
- KAT6B: enables, IDA (has input RUNX2) PMID:11965546; IEA
- XPC: enables, IDA PMID:29973595; IDA PMID:31527837
- RBM14 (RNA binding motif protein 14): enables, IPI with NCOA6 PMID:11443112
- CIDEA: enables, ISS (part of positive regulation of cold-induced thermogenesis; occurs in brown adipocyte; occurs in nucleus; has input CEBPB)
- COPS5: enables, TAS PMID:8837781; IEA
- NOTCH2: enables, IDA (has input HEY1) PMID:18239137
- MAML1: enables, IDA PMID:11101851; IEA; IBA
- TRERF1: enables, IDA (has input CYP11A1) PMID:11349124; IDA (has input PGR) PMID:17015480
- BCL10: enables, IDA PMID:15207693; IBA
- NCOA7: enables, IDA PMID:11971969; IBA
- MED24 (mediator complex subunit 24): enables, NAS PMID:10235266; IDA PMID:12218053
- RWDD1: enables, IDA (has input AR) PMID:22406838
- TRIM38: enables, IDA PMID:23077300
- STING1: enables, IDA (has input IRF3) PMID:18818105
- TRIM31: enables, IDA (has input JUN) PMID:23077300
- DAXX: enables, IDA PMID:15016915
- ING4: enables, IDA PMID:16387653
- BRD8: enables, IDA (has input THRB) PMID:9368056
- SUB1: enables, IDA PMID:16605275; IDA PMID:25308091; IDA PMID:8062391; IEA; 1 more
- TOX2 (TOX high mobility group box family member 2): enables, IDA PMID:25352127
- TAF11 (TATA-box binding protein associated factor 11): enables, IDA PMID:8670810
- HMGA1: enables, IMP PMID:10428834; EXP PMID:9253416; ISS (has input RBP4; occurs in nucleus)
- BRD7: enables, IDA PMID:20228809
- CITED4: enables, ISS; IBA; IEA
- MMS19 (MMS19 cytosolic iron-sulfur assembly component): enables, IMP PMID:11279242
- FUS (FUS DNA/RNA binding protein): enables, IDA PMID:21909421
- KAT2A: enables, IDA (part of SAGA complex) PMID:11564863; IDA PMID:29211711; IDA PMID:29973595; IDA PMID:31527837
- CREBBP: enables, TAS PMID:10362258; TAS PMID:10893273; TAS PMID:11001584; IDA PMID:12169688; 6 more
- LMO2: enables, IDA PMID:16314316; IBA
- PSMC3IP: enables, IMP PMID:21963259
- EDF1: enables, IMP PMID:10567391; IMP PMID:12040021
- TAF9: enables, IMP PMID:11278372; IDA (part of SAGA complex) PMID:11564863; IBA
- PMF1: enables, TAS PMID:10419538; IMP PMID:11256947
- MAML2: enables, IDA PMID:12370315; IEA; IBA
- TLE3: enables, IDA PMID:21459326; IDA (part of white fat cell differentiation) PMID:23473036; ISS (part of white fat cell differentiation; occurs in chromatin; directly negatively regulates transcription coactivator activity; directly negatively regulates transcription corepressor activity)
- PAGE4: enables, IDA PMID:24263171; IMP PMID:24559171; IDA PMID:28289210
- SNW1 (SNW domain containing 1): enables, IDA PMID:11514567; IDA PMID:14985122; IDA (has input AR) PMID:23566155
- TRIP11: enables, TAS PMID:9256431
- PSIP1: enables, IDA PMID:9822615; IDA PMID:9885563
- MED6: enables, IDA PMID:12037571; IBA
- APBB1: enables, TAS PMID:12153398
- TRIM5: enables, IDA (has input JUN) PMID:23077300
- NUCKS1: enables, IDA PMID:25116364
- YAF2: enables, IDA PMID:11593398
- HELZ2: enables, IDA PMID:16239304
- LPIN2: enables, ISS; IBA
- NRIP1: enables, IDA PMID:10364267; IDA PMID:11518808; IDA PMID:7641693; IBA; 1 more
- POU2AF3: enables, IDA PMID:35576971
- FHL5 (four and a half LIM domains 5): enables, IBA; IEA
- ARID5B: enables, IDA PMID:21532585
- TRIM15: enables, IDA (has input JUN) PMID:23077300
- HCFC2: enables, TAS PMID:10196288; IBA
- TSC22D1: enables, IMP (has input SMAD4) PMID:15881652
- JUP: enables, IDA PMID:14661054; IBA
- SMARCD1: enables, NAS PMID:8804307
- NCOA3: enables, IDA (has input PPARA) PMID:15001550; IMP PMID:17223341; IDA PMID:19917671; IDA PMID:9238002; 3 more
- WWC1 (WW and C2 domain containing 1): enables, IDA PMID:16684779
- ZMIZ1: enables, IDA PMID:14609956; IDA PMID:16777850; IBA
- MTA1: enables, IMP PMID:21965678; IBA
- SMARCA2: enables, IDA PMID:17984088; TAS PMID:8223438; IEA
- NACA: enables, NAS PMID:21071677
- GTF2A1L: enables, TAS PMID:10364255
- POU2AF1: enables, IMP PMID:11380252; TAS PMID:7859290; ISS; IBA; 1 more
- RNF14: enables, TAS PMID:10085091
- PRKCB: enables, IMP PMID:20228790
- TRIM37: enables, IDA PMID:23077300
- TRIM13: enables, IDA PMID:23077300
- SS18: enables, IDA PMID:15919756; IBA
- JADE1: enables, IDA PMID:23001567
- MED27: enables, IDA PMID:10882111; IDA PMID:9989412; TAS PMID:9989412; IBA
- THRAP3 (thyroid hormone receptor associated protein 3): enables, TAS PMID:10198638; NAS PMID:10235266; IDA PMID:12037571; IEA
- DAZAP2: enables, ISS; IEA
- WWTR1: enables, NAS PMID:11118213; IDA PMID:19010321; IMP PMID:23911299; IBA; 1 more
- MED13L: enables, IDA PMID:22249253
- MAK: enables, IDA PMID:16951154
- MED26: enables, TAS PMID:9989412
- MED14 (mediator complex subunit 14): enables, NAS PMID:10235266; IDA PMID:12037571; IDA PMID:12218053; TAS PMID:9989412
- TRIM8: enables, IDA (has input JUN) PMID:23077300
- RNF20: enables, IDA PMID:16337599
- MED16: enables, IDA PMID:10198638; TAS PMID:10198638; IDA PMID:12218053; IBA
- PSMD9: enables, ISS PMID:10567574
- GPS2: enables, IDA PMID:19481530; IEA
- NOTCH1: enables, IDA (has input HEY1) PMID:18239137; IDA (part of Notch signaling pathway) PMID:23839946; ISS; IEA
- RBCK1 (RANBP2-type and C3HC4-type zinc finger containing 1): enables, IDA (has input ESRRA; has input CCNB1) PMID:20103625
- NCOA1: enables, IDA PMID:10207113; NAS (has input ABCA1) PMID:15774904; IDA PMID:15919756; IDA PMID:17363140; 2 more
- MED13: enables, TAS PMID:10198638; NAS PMID:10235266; IDA PMID:12037571; IDA PMID:12218053; 1 more
- PML: enables, IDA PMID:11080164; IDA PMID:15626733
- MED7: enables, TAS PMID:9989412
- SUPT3H: enables, IDA (part of SAGA complex) PMID:11564863; IBA
- NCOA6: enables, IDA PMID:10567404; IDA PMID:11443112; IPI with RBM14 PMID:11443112; IEA; 1 more
- TRIM32: enables, IDA (has input JUN) PMID:23077300; TAS PMID:7778269
- TRIM28: enables, ISS; IEA
- RUVBL1: enables, IDA (has input beta-catenin-TCF complex) PMID:11080158
- WDR77: enables, IGI with AR PMID:12972618
- MTDH: enables, IMP PMID:18316612
- TRIM27: enables, IDA (has input JUN) PMID:23077300
- TRIM22: enables, IDA (has input JUN) PMID:23077300
- NUP98: enables, IMP PMID:28221134
- RIPK3: enables, TAS PMID:10339433
- AIP: enables, TAS PMID:9447995
- YAP1: enables, IDA PMID:16772533; IDA PMID:18158288; IDA PMID:18280240; IMP (has input TEAD1) PMID:20123905; 5 more
- ABL1: enables, TAS (has input TP53; part of DNA damage response) PMID:15865930
- MYCBP: enables, IDA PMID:9797456; IEA; IBA
- IL31RA (interleukin 31 receptor A): enables, NAS PMID:11877449
- TGFB1I1: enables, IDA PMID:10075738; IMP PMID:16624805; IBA
- NPM1: enables, IDA PMID:15087454; IDA PMID:19160485
- SMARCD3: enables, IMP PMID:17363140; NAS PMID:8804307
- PPARGC1B: enables, IDA PMID:11854298; IBA
- PCBD1: enables, TAS PMID:1763325
- ANKRD1: enables, IDA PMID:20599664
- TAF12: enables, IDA (part of SAGA complex) PMID:11564863; IDA (has input ATF7) PMID:17264123
- TRIM62: enables, IDA (has input JUN) PMID:23077300
- HMGB1: enables, IDA PMID:19223331
- CITED2: enables, IDA PMID:11581164; IDA PMID:11694877; IDA PMID:12586840; IDA PMID:15051727; 3 more
- ZFPM2: enables, IDA PMID:10438528
- TRIM21: enables, IDA (has input JUN) PMID:23077300
- BRD4: enables, IMP PMID:21555454
- BCL9L: enables, NAS PMID:19328798; IEA
- POU2AF2 (POU class 2 homeobox associating factor 2): enables, IDA PMID:35576971; IBA
- SUPT7L: enables, IDA (part of SAGA complex) PMID:11564863; IBA
- RBPMS: enables, IDA PMID:17099224; IDA (has input SMAD3) PMID:17099224; IDA (has input SMAD4) PMID:17099224; IDA (has input SMAD2) PMID:17099224
- ZXDC: enables, IMP PMID:17493635; IEA
- ARGLU1: enables, IMP PMID:30698747; IEA
- SMARCC1: enables, NAS PMID:8804307
- KAT5: enables, IDA PMID:14966270; TAS PMID:17360565; IEA
- CRTC3: enables, ISS; IBA; IEA
- MED4: enables, NAS PMID:10235266; IDA PMID:12218053
- RAP2C: enables, IDA PMID:17447155
- TAF6L: enables, IDA (part of SAGA complex) PMID:11564863; IBA
- TP53BP1 (tumor protein p53 binding protein 1): enables, IMP PMID:17805299
- MED1: enables, NAS PMID:10235266; IDA PMID:12037571; IDA PMID:12218053; IDA (has input THRA) PMID:16314496; 8 more
- ARID1B: enables, NAS PMID:11734557
- MRTFB: enables, IDA PMID:14565952; IGI with SRF (has input RNAcentral:URS0000554A4F_9606; part of positive regulation of miRNA transcription; occurs in myoblast) PMID:23764775; IBA; IEA
- UBE2L3: enables, IDA PMID:15367689
- TDRD3: enables, IDA PMID:21172665
- SMARCC2: enables, NAS PMID:8804307
- ZMIZ2: enables, IDA PMID:16051670; IBA
- DTX1: enables, TAS PMID:9590294
- APEX1: enables, IDA PMID:18809583; IDA PMID:9119221
- ACTL6A (actin like 6A): enables, NAS PMID:8804307
- SMARCE1: enables, NAS PMID:8804307; TAS PMID:9435219
- ARL2BP: enables, IMP PMID:18234692
- HMGB2: enables, IDA PMID:19223331
- CARM1: enables, IDA PMID:15471871; ISS
- TACC1: enables, IMP PMID:20078863
- TCERG1: enables, TAS PMID:9315662
- ACTN4 (actinin alpha 4): enables, IMP PMID:22351778; IMP (part of tumor necrosis factor-mediated signaling pathway) PMID:25411248
- HYAL2 (hyaluronidase 2): contributes to, IEA
- RRP1B: enables, IMP PMID:20040599; IBA
- ACTL6B: enables, NAS PMID:8804307
- TRIP4: enables, IMP PMID:25219498; IBA
- ENY2: enables, IDA PMID:18206972; IEA; IBA
- PTCHD1: enables, IDA PMID:25134913
- TMF1 (TATA element modulatory factor 1): enables, IDA (has input AR; part of androgen receptor signaling pathway) PMID:10428808
- EP300: enables, TAS (has input CDKN1A) PMID:10362258; IDA PMID:10518217; IMP PMID:11349124; IMP PMID:11940591; 11 more
- NCOA4: enables, TAS PMID:8643607; IEA
- ARRB1: enables, IMP PMID:16325578

Genes annotated directly: enables, IEA (22):
- AATF
- ACTN2 (actinin alpha 2)
- ATN1 (atrophin 1)
- BCL3
- BCL9
- GMNC (geminin coiled-coil domain containing)
- IRF4 (interferon regulatory factor 4)
- LDB1 (LIM domain binding 1)
- MAGED1 (MAGE family member D1)
- MYT1L
- PBXIP1 (PBX homeobox interacting protein 1)
- PDLIM1 (PDZ and LIM domain 1)
- PUS1 (pseudouridine synthase 1)
- RELA (RELA proto-oncogene, NF-kB subunit)
- RERE (arginine-glutamic acid dipeptide repeats)
- SIRT1 (sirtuin 1)
- SLC30A9 (solute carrier family 30 member 9)
- UBE3A (ubiquitin protein ligase E3A)
- VGLL2 (vestigial like family member 2)
- WNT3A (Wnt family member 3A)
- ZIC3 (Zic family zinc finger 3)
- ZXDB (zinc finger X-linked duplicated B)

Genes annotated directly: enables, IBA (29):
SSBP4, CTBP1, MED20, CTBP2, KMT2C, PYGO2, TP53INP2, MTA2, SS18L1, CCDC124, SERTAD1, KMT2D, PPRC1, MED12L, SSBP2, PYGO1, CDCA4, LPIN1, CRTC2, DYRK1A, LMO1, LMO3, TCF20, LPIN3, TP53INP1,
TAF6, RRP1, CRTC1, MTA3

Genes annotated directly: enables, ISS (7):
- ACSS2 (acyl-CoA synthetase short chain family member 2)
- ASXL1 (ASXL transcriptional regulator 1)
- PER2 (period circadian regulator 2)
- PRDM16 (PR/SET domain 16)
- QKI (QKI, KH domain containing RNA binding)
- SETD3 (SET domain containing 3, actin N3(tau)-histidine methyltransferase)
- USP21 (ubiquitin specific peptidase 21)

Genes annotated directly: enables, IEA; IBA (5):
CBFB, SRA1, TADA2A, TADA2B, WBP2NL

Complexes and other annotated entities (4):
- Core mediator complex: enables, NAS PMID:11559591
- SAGA complex, KAT2A variant: enables, IDA PMID:11564863; NAS PMID:11564863
- SAGA complex, KAT2B variant: enables, NAS PMID:11564863
- YAP1-TEAD1 transcription factor complex: enables, IDA PMID:20123905
